Organism: Aspergillus nidulans FGSC A4
Source: Gene Ontology annotations
Aspect: biological process
Evidence codes: IBA biological aspect of ancestor; IEA electronic annotation

Genes annotated directly (3):
- ANIA_04830 (phosphopantothenate--cysteine ligase CAB2): involved in, IBA; IEA
- ANIA_09446 (pantothenate kinase): involved in, IBA; IEA
- ANIA_11040 (putative dephospho-CoA kinase): involved in, IBA; IEA

Genes annotated directly: involved in, IBA (8):
ANIA_01694, ANIA_01767, ANIA_02473, ANIA_04305, ANIA_07754, ANIA_08443, ANIA_10196, ANIA_11033

GO term: coenzyme A biosynthetic process
The chemical reactions and pathways resulting in the formation of coenzyme A, 3'-phosphoadenosine-(5')diphospho(4')pantatheine, an acyl carrier in many acylation and acyl-transfer reactions in which the intermediate is a thiol ester.
Identifier: GO:0015937
Synonyms: CoA biosynthesis; coenzyme A anabolism; coenzyme A biosynthesis; coenzyme A formation; coenzyme A synthesis
Parent terms: is a coenzyme A metabolic process; is a sulfur compound biosynthetic process; is a purine-containing compound biosynthetic process; is a nucleoside phosphate biosynthetic process
